# leukocyte adhesion deficiency 3

Organism: Homo sapiens
Source: GenCC gene-disease validity submissions

Genes (1):
- FERMT3 (FERM domain containing kindlin 3): definitive (autosomal recessive, ClinGen) PMID:16876785 PMID:18278053; strong (autosomal recessive, Genomics England PanelApp); strong (autosomal recessive, Labcorp Genetics (formerly Invitae)) PMID:18278053 PMID:19064721; supportive (autosomal recessive, Orphanet); 1 more

Identifier: MONDO:0013016
